adrenal cortex disease
Rattus norvegicus, Alliance of Genome Resources disease annotations

An adrenal gland disease that is located in the adrenal cortex.

Identifier: DOID:3952
Synonyms: adrenal cortex diseases
Parent terms: is a adrenal gland disease
Child terms with annotated genes: primary pigmented nodular adrenocortical disease (4); adrenal cortical hypofunction (8); adrenal gland hyperfunction (24); Adrenal Cortex Neoplasms (5)
Evidence codes: IEA electronic annotation

Associated genes (1):
- Tp53 (tumor protein p53): implicated via orthology, IEA based on TP53 (Hsa)

Further genes annotated to more specific terms (35):
Kcnj1, RT1-Db2, Bsnd, Nr3c1, RT1-B, Nr0b1, Clec16a, Clcnka, Avpr1b, Ptpn22, Pde11a, Ren, Cybb, Drd2, Cyp11b3, Cacna1h, Gabra6, RT1-Bb, Kdm1a, Slc12a1, Prkaca, RT1-Db1, Cyp11b1, Maged2, Kcnj5,
Clcn2, Clcnkb, Cyp11b2, Prkar1a, Serpina1, Ciita, Armc5, Gnas, Pde8b, Hsd11b2
